Phenotype: endocytic transport defect
Species: Caenorhabditis elegans
Database: WormBase phenotype annotations
Description: Animals exhibit defects in the directed movement of substances into, out of or mediated by the endosome, a membrane-bound organelle that trafficks material to different compartments of the cell or back to the plasma membrane for recycling.
Identifier: WBPhenotype:0001422
Parent terms: is a endocytic transport variant
Child terms with annotated genes: receptor mediated endocytosis defective (706); coelomocyte endocytosis defective (47); synaptic vesicle endocytosis variant (3); uptake of yolk defective (31); endocytic recycling defective (9)
Further genes annotated only to more specific terms: 750

Genes whose perturbation gives this phenotype (28):
- chat-1 (CDC50 family protein chat-1): (allele) WB:WBVar00092889
- dhc-1 (Dynein heavy chain, cytoplasmic): (RNAi) WBPaper00037907
- dyrb-1 (Dynein light chain roadblock): (RNAi) WBPaper00037907
- gldi-4 (ZZ-type domain-containing protein): (RNAi) WBPaper00041129
- glo-1 (Ras-related protein Rab): (allele) WBPaper00025094
- hgrs-1 (Hepatocyte growth factor-regulated tyrosine kinase substrate): (RNAi) WBPaper00041129
- rab-10 (Ras-related protein Rab-10): (allele) WBPaper00032283
- rab-11.1 (Ras-related protein rab-11.1): (RNAi) WBPaper00038144
- rab-5 (small monomeric GTPase): (RNAi) WBPaper00038144
- sand-1 (Vacuolar fusion protein MON1 homolog): (allele) WBPaper00026670
- saps-1 (Serine/threonine-protein phosphatase 6 regulatory subunit): (RNAi) WBPaper00041129
- sel-2 (Putative neurobeachin homolog): (RNAi) WBPaper00028987
- sgk-1 (Serine/threonine-protein kinase sgk-1): (allele) WBPaper00047001
- smn-1 (Tudor domain-containing protein): (RNAi) WBPaper00049807
- tat-1 (Phospholipid-transporting ATPase tat-1): (allele) WBPaper00032283; (RNAi) WBPaper00032283
- unc-108 (Ras-related protein Rab-2): (RNAi) WBPaper00031498
- vha-12 (V-type proton ATPase subunit B 1): (RNAi) WBPaper00041129
- vha-13 (V-type proton ATPase catalytic subunit A): (RNAi) WBPaper00041129
- vha-2 (V-type proton ATPase 16 kDa proteolipid subunit c 3): (RNAi) WBPaper00041129
- vha-20 (Renin receptor-like C-terminal transmembrane spanning segment domain-containing protein): (RNAi) WBPaper00041129
- vha-8 (V-type proton ATPase subunit E): (RNAi) WBPaper00041129
- vha-9 (putative V-type proton ATPase subunit F): (RNAi) WBPaper00041129
- vps-11 (Vacuolar protein sorting-associated protein 11 homolog): (RNAi) WBPaper00041129
- vps-24 (Charged multivesicular body protein 3): (RNAi) WBPaper00041129
- vps-28 (Vacuolar protein sorting-associated protein 28 homolog): (RNAi) WBPaper00041129
- vps-32.1 (Charged multivesicular body protein 4b): (RNAi) WBPaper00041129
- vps-33.1 (Vacuolar protein sorting-associated protein 33A): (RNAi) WBPaper00041129
- vtip-1 (Vha Twelve Interacting Protein): (RNAi) WBPaper00041129
